Organism: Escherichia coli K-12 MG1655
Source: iModulonDB, dataset precise815
Method: independent component analysis of an RNA expression compendium
Expression variance explained: 0.12%

Member genes:
- aaaD (b4634): DLP12 prophage; protein AaaD [Function unknown]
- csgC (b1043): inhibitor of CsgA amyloid formation [Cell wall/membrane/envelope biogenesis]
- ymdA (b1044): uncharacterized protein YmdA
- flgB (b1073): flagellar basal-body rod protein FlgB [Cell motility]
- flgC (b1074): flagellar basal-body rod protein FlgC [Cell motility]
- flgD (b1075): flagellar biosynthesis, initiation of hook assembly [Cell motility]
- flgE (b1076): flagellar hook protein FlgE [Cell motility]
- flgF (b1077): flagellar basal-body rod protein FlgF [Cell motility]
- trg (b1421): methyl-accepting chemotaxis protein Trg [Cell motility]
- flxA (b1566): Qin prophage; protein FlxA
- ves (b1742): HutD family protein Ves [Function unknown]
- ynjH (b1760): DUF1496 domain-containing protein YnjH [Function unknown]
- flhE (b1878): flagellar protein [Cell motility]
- flhA (b1879): flagellar biosynthesis protein FlhA [Cell motility]
- tar (b1886): methyl-accepting chemotaxis protein Tar [Cell motility]
- motA (b1890): motility protein A [Cell motility]
- yecR (b1904): lipoprotein YecR [Function unknown]
- fliA (b1922): RNA polymerase, sigma 28 (sigma F) factor [Transcription]
- fliC (b1923): flagellar filament structural protein [Cell motility]
- fliT (b1926): flagellar biosynthesis protein FliT [Transcription]
- yedN (b4495): putative type III secreted effector, N-terminal fragment [Function unknown]
- fliE (b1937): flagellar basal-body protein FliE [Cell motility]
- fliJ (b1942): flagellar biosynthesis protein FliJ [Cell motility]
- fliL (b1944): flagellar protein FliL [Cell motility]
- fliP (b1948): flagellar biosynthesis protein FliP [Cell motility]
- fliQ (b1949): flagellar biosynthesis protein FliQ [Cell motility]
- fliR (b1950): flagellar biosynthesis protein FliR [Cell motility]
- rcsA (b1951): DNA-binding transcriptional activator RcsA [Transcription]
- aer (b3072): aerotaxis sensor receptor, flavoprotein [Signal transduction mechanisms]
- yhjG (b3524): AsmA family protein YhjG [Cell wall/membrane/envelope biogenesis]
- yjbS (b4621): uncharacterized protein YjbS

iModulon: FlhDC-1 iModulon
Regulator: FlhDC
Category: Motility
Overlap with the known regulon: precision 52%, recall 41%
